GO term: positive regulation of gene expression
Species: Candida dubliniensis CD36
Database: Gene Ontology annotations
Description: Any process that increases the frequency, rate or extent of gene expression. Gene expression is the process in which a gene's coding sequence is converted into a mature gene product (protein or RNA).
Identifier: GO:0010628
Parent terms: is a regulation of gene expression; is a positive regulation of macromolecule biosynthetic process
Regulates: positively regulates gene expression
Child terms with annotated genes: positive regulation of RNA splicing (1); positive regulation of translation (1); positive regulation of gene expression, epigenetic (2); negative regulation of mRNA catabolic process (1)
Aspect: biological process
Evidence codes: IEA electronic annotation

Genes annotated directly (1):
- IRE1 (bifunctional endoribonuclease/protein kinase): acts upstream of or within, IEA

Further genes annotated to more specific terms (5):
CD36_63610, TOR1, CD36_03160, GCN5, CD36_05760
